Organism: Homo sapiens
Source: Enrichr library Rare Diseases GeneRIF ARCHS4 Predictions
Set type: genes associated with a disease
Resource: https://www.ncbi.nlm.nih.gov/gene/about-generif

Genes (200):
TOM1, TDRD12, HPS4, MITF, RAB38, CDK2, MIMS2, BIRC7, TTC39A, ANXA5, EXOC3, MAGEC1, DCT, RHOQ, CLNS1A, ADAM10, RP11-3K24.2, NIBAN1, CEP57, MRE11, NDUFC2, TIMP2, RAB27A, GPNMB, TPCN2,
DYNC2H1, PMEL, SDCBP, SLC1A4, FRG2DP, SPMIP2, USP22, C6orf62, METTL9, C5orf22, SPESP1, HMG20B, SEMA6A, PIR, SLC16A6, UAP1L1, NAV2, PPP6R3, ABCB5, EDNRB, SLC5A3, DCUN1D5, P2RX7, LZTS1, WFDC1,
MMP17, GLMP, HMCN1, KRTAP19-1, CAPZA1, DAB2, TYRP1, LHFPL5, MLANA, ITPKB, SSX4, SOAT1, TP53TG3F, PLXNC1, PMP22, RP11-758N13.3, PPARGC1A, ARHGAP8, APOE, POPDC3, SLC35F2, PRR5-ARHGAP8, RASSF3, MICE, LIMS2,
TFAP2A, AP1S2, FNIP2, MYO5A, SLC25A5, TSPAN10, FARP2, MTMR2, RTF2, PSEN2, TRIM51, STK32A, CABLES1, TBC1D7, CLCN7, IGSF3, FAM167B, TRIM63, OCA2, MIMS1, AVPI1, TYR, JRKL, SNCA, LYST,
PAX3, TSBP1, GPR161, BCAN, ATP10A, CTNNB1, SPCS2, WSB2, TBC1D16, BIRC2, NQO1, CDH19, ROPN1, SLC18B1, ALX1, GSTP1, ALDOA, GPAT4, SPATS1, DSTYK, GPR137B, CITED1, PLOD3, NNT, ST6GALNAC1,
CTSA, RAP2B, NARF, RXRG, CD63, SLC5A4, SACK1E, CAPN3, EIF5A2, OSGIN1, C21orf91, CA14, TDRD3, SSX4B, GPR143, TMEM33, ALG8, IDH3A, ST3GAL6, GAPDHS, C10orf90, SGK1, PTTG1IP, MFSD12, TRAK2,
ATP6V1C1, PIP4K2A, QPCT, SORT1, TRPM1, ARF6, RP11-1084J3.1, TTYH3, PHACTR1, ST3GAL4, CTSD, RAB32, SLC45A2, CD44, ABCD1, PSMB4, SLC6A15, GTF2H1, MYO10, BACE2, VAT1, TNFRSF14, GAS2L3, SNAI2, KIT,
PSAP, SOX10, HEXA, ROPN1B, CCDC171, NT5DC3, INPP4B, ETV5, UGCG, CYP27A1, SLC24A5, CHCHD6, ASAH1, CCDC82, ST6GALNAC2, NARS2, OSTM1, GBA1, GMPR, RPL23AP1, CSPG4, FMN1, ACP5, RP11-726G1.1, TEKTIP1

Gene list: Ocular albinism type 1
